# Elk4 (ETS transcription factor ELK4)

Organism: Mus musculus
Source: ChIP-Atlas target genes
Method: ChIP-seq peaks within 5 kb of the transcription start site, averaged over public experiments; at most 1,000 genes are listed

Genes ranked by mean peak score (496):
Tcstv3, Fam227b, Dtwd1, Rps29, Rasip1, Izumo1, Nemf, Cldn34d, Malt1, Znhit1, Plod3, Pgk1, Oasl1, Prkdc, Cbr3, Brox, Aida, Crebzf, Tmem101, Socs3, Vmn2r102, Kpna1, Abhd6, Or6c213, Vstm4,
Wwox, Egr1, Map3k14, Npm2, Csf2ra, Slc5a6, Atraid, Tmem125, Il31ra, Cdrt4, Zfp821, Fadd, Ier2, Slx4ip, Mkks, Bax, Naaa, Cad, Oxa1l, Ube2v1, Egr3, Slx1b, Bola2, Cdk5rap2, Asmt,
Npas4, Psmd7, Or2y1d, Pin1, Git2, Ankrd13a, Or55b3, Bcl2l12, Zmat3, Hps5, Gtf2h1, Dedd, Deptor, Naa60, Zrsr2-ps1, Commd1, Psmb5, Celsr3, Wdr46, Pfdn6, Aadacl2fm1, Dyrk3, Wdr3, N4bp1, Sp1,
Egr2, Asrgl1, Ogn, Cdkn1a, Tmem94, Skic2, Nelfe, Zfp958, Cnih2, Ccng1, Pbk, Mpc2, Dcaf6, Scrt1, Dnlz, Rcc1l, Katnb1, Aqr, Icmt, Atf6, Tmem131, Tubd1, Rps6kb1, Atp6v0d1, Agrp,
Creld2, Alg12, Mideas, Phlda3, Mpdu1, Os9, Bloc1s5, Smim17, Tbc1d17, Akt1s1, Slmap, Dph6, Szrd1, Syngr2, Ccdc124, Tomm40l, Rpl24, Apoa2, Cuedc2, Aars2, Tyw1, Sbds, Rap2b, Tpgs1, Madcam1,
Rprd1a, Hacd2, Tmem17, Psrc1, Caml, Usp31, Cep250, Rfx1, Proca1, Esr1, Zfp747, Plekhg1, Sema4b, Rapgef1, Trappc2b, Txndc15, Chmp2b, Fos, Ghitm, Miga1, Xkr7, Kat7, Coq9, Ciapin1, Lin28a,
Racgap1, Chfr, Imp4, Cradd, Vma22, Pdcl, Prpsap1, Exo5, Glra1, Junb, Bbc3, Zfp809, BC052040, Mcl1, Hdlbp, Zbtb17, Nars1, Dchs2, Rrm1, Ulbp1, Nr4a1, Mfn1, Mapk3, Gdpd3, Acp2,
Ncdn, Cln3, Apobr, AU040320, Mtfp1, Arid3b, Zzef1, Cyb5d2, Cmc2, Cenpn, Zfp689, Pex7, Diaph1, Actr8, Erdr1x, Crygn, Xab2, Pet100, Pcp2, Ccdc142, Rab18, Gprin1, Cdh12, Ate1, Rcan1,
Pnma1, Mff, Ehd3, Bbs2, Sphk2, Rpl18, Ndufb5, Mrpl47, Cnnm2, Lrrc8a, Ggnbp1, Trp53inp1, Ttll11, Exosc2, Vps35l, Muc13, Klrb1b, Insm2, Tmed10, Slc17a5, Usp21, Osbpl11, Klhdc4, Pdlim5, Chmp6,
Zfp747l1, Cpeb4, Rae1, Megf11, Fitm2, Chd9, Tas2r131, Rab11fip3, Grip1, Prrt2, Pagr1a, Mvp, Zfp143, Use1, Ocel1, Zmat2, Psmd12, Rmi2, Rdm1, Sec23ip, Mcmbp, Csrnp2, Scyl3, Rpl12, Pik3ca,
Lrsam1, Alg14, Dars2, Ube2o, Thap1, Nme6, Chad, Txnl4b, Tas1r3, Dhx38, Zfp981, Slc68a1, Ankar, Ube3c, Tmbim6, Gtse1, Tppp3, Sik3, Pafah1b2, Gm1096, Zfp764, Zfp563, Foxj1, Dpagt1, Tent5c,
Scnn1a, Ltbr, Vstm2l, Adk, Prepl, Fam98a, Camkmt, Zfp740, Csad, Esco2, Ccdc25, Srek1, Awat2, Slc12a9, Epha2, Rps19, Sdf4, B3galt6, Gtf3c6, Ankle2, Ech1, Fig4, Ak9, Zfp729a, Med25,
Fuz, A430005L14Rik, Svop, Shoc2, Gpr137, Gins1, Bbip1, Bad, Tcte3, Dynlt2a2, Dynlt2a3, Ermard, Lyrm7, Dync2i2, Trim50, Ccr4, Aen, Tmem134, Aip, Tada3, Muc1, Arpc4, Kptn, Gm18905, Rps9,
Fam167a, Zfp335, Ppp1r12b, Nup35, Dync2h1, Dcun1d5, Zfp868, Wdr53, Unc45b, Nle1, Map2k5, Fbxo45, Vmn1r88, Copz1, Shld1, Ndufs2, Agmat, Adamts4, Zfp384, Eapp, B4galt3, Csnk1e, Dlgap3, Wdr75, Septin7,
Rpl23a, Rab34, Naa20, H1f7, Bfsp2, Rabl2, Ptgdr2, Pnisr, Neu1, Mtmr7, Tyrp1, Traf4, Fam193b, Zfp408, Rtbdn, Ermardl1, Arhgap1, Duxf4, Kng2, Zfp617, Sspn, Slc25a24, Ncoa7, Zswim6, Tor1a,
Pex12, Scart1, Ap2b1, Slc43a1, Polr2e, Trip6, Hoatz, Fxn, Eda2r, Mettl3, Rnf24, H2-T11-ps, Tm9sf4, Ndufs1, Eef1b2, AW209491, Wrap53, Trp53, Thnsl1, Rps27a, Mapkapk5, Enkur, Clhc1, Rlf, Prr14,
Rpl27, Kifbp, Sys1, Slc39a9, Fbrs, Erh, Zfp715, Rad54l, Prcp, Mbd3l1, Ddias, Dad1, Cacng2, Abhd4, Cfl1, Hic1, Snap29, Pi4ka, Per1, Ccdc13, Tyk2, Mob3a, Izumo4, S1pr4, Nudcd2,
Ncln, Hmmr, Rpl36, Micos13, Zbtb11, Ing4, Ahcyl1, Zfp952, Zfp882, Vars1, D17H6S56E-5, Tmx4, Zfp524, Fiz1, Dhrs7, Nagk, Dnajb6, Shprh, Mtr, Bahcc1, Phb2, Khdc4, Fam131a, Emg1, Ckap2,
Cox6b2, Or8b49, Pnliprp2, Catsperg1, Zc3h11a, Zbed6, Txnip, Slc25a44, Tomt, Rpa2, Lamtor1, Tfb2m, Mthfr, Cnst, Clcn6, Nfe2l1, 1700013G24Rik, Ptbp1, Hsp90aa1, Cdc45, Tab3, Smc1a, Shkbp1, Ribc1, Plk2,
Nefm, Mast3, Skap2, Tgfbr3l, Snapc2, Kansl1, Sfi1, Rsu1, Rps27l, Zfp764l1, Sf3a1, Ccdc157, Srf, Lypd11, C9orf72, Msh2, Gtf3c4, Ddx31, Ak1, Rabggtb, Ermardl2
